Organism: Gallus gallus
Source: Gene Ontology annotations
Aspect: biological process
Evidence codes: IBA biological aspect of ancestor; IEA electronic annotation

Genes annotated directly (5):
- AKR1A1 (aldo-keto reductase family 1 member A1): involved in, IEA
- ALDH1A1: involved in, IBA
- ALDH1A2: involved in, IBA
- ALDH1A3: involved in, IBA
- ALDH2: involved in, IBA; IEA

Further genes annotated to more specific terms (10):
- PARK7 (Parkinsonism associated deglycase)
- PDDC1 (Parkinson disease 7 domain containing 1)
- PDXP (pyridoxal phosphatase)
- PNKD (paroxysmal nonkinesigenic dyskinesia)
- AGXT2 (alanine--glyoxylate aminotransferase 2)
- AGXT (alanine-glyoxylate aminotransferase)
- HAGHL (hydroxyacylglutathione hydrolase like)
- ESD (esterase D)
- HAGH (hydroxyacylglutathione hydrolase)
- HOGA1 (4-hydroxy-2-oxoglutarate aldolase 1)

GO term: aldehyde catabolic process
The chemical reactions and pathways resulting in the breakdown of aldehydes, any organic compound with the formula R-CH=O.
Identifier: GO:0046185
Synonyms: aldehyde breakdown; aldehyde catabolism; aldehyde degradation
Parent terms: is a aldehyde metabolic process; is a catabolic process
Child terms with annotated genes: glyoxylate catabolic process (3); pyridoxal 5'-phosphate catabolic process (1); formaldehyde catabolic process (1); methylglyoxal catabolic process (5); glyoxal catabolic process (1)
